Organism: Homo sapiens
Source: Harmonizome dataset Sanger Dependency Map Cancer Cell Line Proteomics
Set type: cell line
Association: gene-cell line associations by differential expression of genes across cell lines
Measurement: protein expression by mass spectrometry

Higher abundance (99):
ABCB8, ABI3BP, ACTA1, ACTBL2, ACTN2, ACTN4, AGK, ANKH, ANKRD17, APPL2, BLM, BRD1, CAPZA2, CD109, CDC42, CHST14, CLTB, CMAS, CMYA5, COL8A1, CPQ, CRBN, CRNKL1, CSPG4, CTSC,
DLGAP5, EHD4, ENPP1, EPB41L3, ERC1, ERGIC2, ERGIC3, FBN1, FLNC, FUCA1, GLG1, GOLIM4, GOLT1B, GOPC, GSDME, GYG1, HSPB6, IRAK4, JCAD, KDM1A, LRP1, LRRC15, LUZP1, MFGE8, MGLL,
MRI1, MYH11, MYL6, NAGA, NEK7, NKPD1, NRCAM, NSUN4, OFD1, OR4A7P, ORC2, P3H3, PALLD, PAPSS2, PCIF1, PDLIM1, PHF2, PIEZO1, PLBD2, PNPLA8, RAB35, RABAC1, RAPH1, RECQL, RPP30,
SAP130, SDC2, SERPINA10, SFI1, SHKBP1, SLC34A2, SLC9A1, SORBS2, SPECC1L, SPICE1, TAGLN, TBC1D17, THY1, TMEM65, TPM1, TPM2, TRIM72, TRIP4, TUB, UGP2, VKORC1L1, WDR11, ZNF292, ZW10

Lower abundance (99):
STAU2 BMP2K PSME4 POLR3A NUCLEOLIN IPO5 FAF1 TMA16 SIN3A POLR2H CDKN2AIP NUP98 ASB9 CHRAC1 RNASEH2B VRK1 HK2 PHIP PCF11 KDM2A CKAP2 CPSF4 MED18 NBN ELAC2
RNF114 TMEM192 MMAB CRIPT MON2 QSOX2 ZBTB40 CCDC126 UBA52 ATP2A3 C1QBP LRWD1 LOC105375357 DIAPH3 NAA20 AKAP17A SEH1L NUP188 ZNF101 ARID2 POLR2A WDR18 MYO15A GRSF1 ZMYM4
MED20 CCDC91 WDR75 RAE1 FXN TRMT61A SNRPD2 EXOC8 PABPN1 EHMT2 MARK2 RNF7 GTF3C4 ATP1B3 HDAC2 EXOSC7 CRLF3 PPP6C TAP1 MEAF6 TRIP12 RBBP5 UBE2D3 FASTKD5 HMGCS1
MME MAPK14 MBD3 NUP133 MFAP1 ZNF326 KIF22 TMEM223 HMG20A C12orf75 PNISR ORC5 PEG10 CXADR ENOPH1 ALPK3 C1D VPS72 GALNT5 XRN2 LAS1L CRACR2B ACIN1 TOMM20

Gene list: U-CH2
cell line derived from bone (Catalogue of Somatic Mutations In Cancer)
Link: https://cellmodelpassports.sanger.ac.uk/passports/SIDM01185
